Gene set: VMRC-RCW
Species: Homo sapiens
Database: Harmonizome dataset COSMIC Cell Line Gene Mutation Profiles
Description: A immortal human kidney-derived cell line cell that has the characteristics: Human renal cell carcinoma cell line. TKG0447(Deposited from Tohoku Univ.). (Cell Line Ontology, CLO_0050893)
Set type: cell line
Association: gene-cell line associations by mutation of gene in cell line
Measurement: gene mutation by data aggregation

Genes (292):
AADAC, ABCA3, ABCA5, ABCD4, ADAM23, ADAMTS2, ADAMTSL2, ADARB1, ADCY3, ADGB, AHCYL2, AHSA2P, AJAP1, AKAP9, ALDH5A1, ALPK3, AMBRA1, ANK3, AOX1, ARC, ARFGAP1, ARHGAP21, ARHGAP26, ARNT2, ASIC2,
ATG2B, ATP2B1, ATP7B, ATP8A2, ATRNL1, B9D2, BAP1, BNC1, BRSK2, BTBD1, C4A, C4B, CACNA1D, CACNA2D4, CAMK2B, CAPN15, CARD14, CARMIL2, CBFA2T2, CBLIF, CCDC146, CCIN, CDH10, CEACAM1, CEPT1,
CHAT, CHD4, CHD9, CHST1, CLASP1, CLEC12B, CLEC18B, CNNM1, CNTRL, COL11A1, COL2A1, CPXM1, CRACR2A, CRIP3, CRYBB3, CRYBG2, CTNS, CYP26A1, DAPK2, DCHS1, DDX27, DEF8, DHX35, DNAH11, DNAH14,
DNAH17, DNAJB11, DNAJB13, DNM2, DPP8, DSP, DST, DTHD1, DYSF, EHMT2, EME1, EML3, ENPP2, EP400, ERCC3, ERCC6, ERF, ESPL1, FAM91A1, FASTKD2, FBLN7, FBN3, FBXO48, FMN1, FMN2,
FNIP2, FOXB1, FRG1, FRMPD3, GART, GCNT7, GGCX, GJD3, GRB14, GRIN1, GUCY1B1, HARS1, HCFC2, HOXB7, HYDIN, IFT20, IGSF9B, IL1RN, IL20, ING5, INTS3, IQUB, IRF2BPL, IRGC, IRS1,
ITGA1, ITGA8, ITSN2, JMJD7-PLA2G4B, JUP, KCNE2, KCNG4, KDM5B, KPNB1, KRTAP24-1, LCP1, LIPM, LRP4, LRP5, LRRC1, LRRC75A, MADD, MAPKBP1, MAST2, MC3R, ME2, MEGF8, MIS18BP1, MKI67, MKX,
MMP17, MMP20, MPC1, MPDZ, MTMR2, MUC16, MUC4, MUCL3, MYH15, MYO7A, MYO7B, NCAPD3, NEB, NECTIN2, NMT1, NOLC1, NPFF, NR3C2, NR4A2, NTRK3, NUP98, OGT, OR10H2, OR4A13P, OR51G1,
OR56A3, OR5D13, OR7A17, OSCAR, PACSIN3, PARP12, PCDHA1, PDCD6IP, PDGFRL, PDPR, PDS5B, PDXDC2P-NPIPB14P, PDZD8, PFKM, PHKA2, PI15, PIK3CD, PIP5K1B, PLD3, POTEI, POU5F1, PPBP, PRDM11, PRKG2, PRPF38B,
PSG3, PSME4, PTPN22, PTPRZ1, RANBP17, RCN3, RD3, REM1, REN, REV1, REV3L, RFXANK, RHOT2, RHOU, RICTOR, RIF1, RIOX2, RNF10, ROR2, RRP7A, RTN3, SASH1, SCN10A, SCN1B, SELENBP1,
SELL, SEMA5A, SEPTIN10, SETD2, SHPRH, SI, SLC2A1, SLC34A1, SLC39A12, SLC44A4, SLC60A1, SLC71A1, SLIT3, SMARCA4, SMOC2, SNRPN, SNX19, SORBS3, SP140, SPRED2, STK10, TACC2, TCOF1, TEP1, TESMIN,
TEX2, TG, TGFBR2, THBS1, THBS4, TMCO4, TMEM198, TMEM201, TMEM214, TNIP3, TNNT1, TP53, TP53AIP1, TRAK2, TRIM16, TTN, TUBA1C, TXLNG, UBXN2B, UPF1, URGCP, USP34, USP47, USP6, VCF2,
VHL, VPS33B, VPS4A, VWA8, WASL, WDFY3, WDR83, ZBTB22, ZFHX3, ZFPM2, ZNF292, ZNF394, ZNF485, ZNF57, ZNF688, ZNRF2, ZSCAN25
